Organism: Homo sapiens
Source: Enrichr library DSigDB
Set type: genes related to a drug: targets, kinase assay hits, perturbation signatures and literature links
Resource: http://tanlab.ucdenver.edu/DSigDB/DSigDBv1.0/

Genes (46):
AKR1B1 ALB ALOX5 ATP4A ATP8A2 CASP3 CCL11 CDT1 CSF2 CYGB CYP1A2 CYP2B6 CYP2C19 CYP2C8 CYP2C9 CYP2D6 CYP3A4 CYREN CYSLTR1 CYSLTR2 DNAI1 FEV GALP HBB HLP
IL10 IL13 IL27 IL4 IL5 IL6 INS KCNJ13 LDHA MPO NONO OPTN RHO RNASE3 SLC7A1 SLCO2B1 TNF TP53 TRAPPC9 TSC1 VEGFA

Set: montelukast BOSS
